Gene-disease associations from all sources, text mining included, DisGeNET
Organism: Homo sapiens
Each line gives the genes, then the name.

ENTPD1, F11, SIRT3 -> Inferior vena cava stenosis
BMP4, GRM1, L1CAM, KIAA0556, PIEZO2 -> Inferior vermis hypoplasia
CHD1, DDT, INO80 -> Infestation by bed bug
HMGB1 -> Infiltrating Urothelial Carcinoma
IL6 -> Inflammation of fetal umbilical artery
ATG16L1 -> Inflammatory Bowel Disease 10
GNAI2 -> Inflammatory Bowel Disease 12
ABCB1 -> Inflammatory Bowel Disease 13
IRF5 -> Inflammatory Bowel Disease 14
TNFSF15 -> Inflammatory Bowel Disease 16
IL23R -> Inflammatory Bowel Disease 17
IRGM -> Inflammatory Bowel Disease 19
LCN2 -> Inflammatory Bowel Disease 21
PAX7 -> Inflammatory Leiomyosarcoma
CCR5, TRIM63 -> Inflammatory abdominal aortic aneurysm
ERBB2, ESR1, MYC -> Inflammatory carcinoma
ERBB2 -> Inflammatory carcinoma of breast stage IV
RPS6KA3, CRLS1 -> Inflammatory disorder of breast
DEFB1 -> Inflammatory fibrous hyperplasia of mouth
HRAS, KRAS, NRAS, FLG, IVL -> Inflammatory linear verrucous epidermal nevus
FOXP1 -> Inflammatory malignant fibrous histiocytoma
MEFV, TNFRSF1A -> Inflammatory myopathy with abundant macrophages
HRAS, GREM1, MIR126 -> Inflammatory polyp
ALK, RANBP2 -> Inflammatory pseudotumor of liver
MECP2, SNRPN, TBR1, NLGN3, NLGN4X -> Inflexible adherence to routines or rituals
CXCL3 -> Influenza (epidemic)
IFNA1, IFNA13, PLAAT4, DDX58, ROBO3 -> Influenza B virus infection
CCL17 -> Influenza NEC
MBTPS1 -> Influenza viral infections
FOXG1, LRP2, NRXN1, CNTNAP2 -> Infra-orbital crease
RIN2 -> Infra-orbital fold
USB1 -> Infusion pump Alert priority PN
MT1E -> Infusion-Related Reaction
TGFBR2 -> Inguinal Hernia, Direct
NF1 -> Inguinal freckling
EPO -> Inguinal lymphadenopathy
IFNG, IGHG3 -> Inhalational anthrax
F2, F7 -> Inherited Factor II deficiency
SERPINA7, TG -> Inherited Thyroxine-Binding Globulin Deficiency
CEBPA, GATA2, TGM6, ERCC6L2 -> Inherited acute myeloid leukemia
